nephrotic syndrome, type 10
Homo sapiens, GenCC gene-disease validity submissions

Identifier: MONDO:0014373

Genes (1):
- EMP2 (epithelial membrane protein 2): limited (autosomal recessive, Ambry Genetics); strong (autosomal recessive, Labcorp Genetics (formerly Invitae)) PMID:282788 PMID:2512529; moderate (autosomal recessive, PanelApp Australia) PMID:24814193 PMID:31508419
